# oxidoreductase activity, acting on other nitrogenous compounds as donors (GO:0016661)

Organism: Mus musculus
Source: miEAA, GO Annotations indirect mature

microRNAs (10):
mmu-miR-1187, mmu-miR-1198-5p, mmu-miR-466a-5p, mmu-miR-466d-5p, mmu-miR-466e-5p, mmu-miR-466i-5p, mmu-miR-466k, mmu-miR-466l-5p, mmu-miR-466p-5p, mmu-miR-511-3p
